Phenotype: abnormal pancreatic acinus morphology
Species: Mus musculus
Database: Mouse Genome Informatics, Mammalian Phenotype annotations of single-gene genotypes
Description: any structural anomaly of the secretory units of the exocrine pancreas, where fluid containing digestive enzymes is produced; consists of a group of secretory cells surrounding a luminal space that connects to the pancreatic duct
Identifier: MP:0009145
Synonyms: abnormal pancreatic acini
Parent terms: is a abnormal exocrine pancreas morphology
Child terms with annotated genes: abnormal pancreatic acinar cell morphology (41); pancreatic acinar hypoplasia (5); pancreatic acinar hyperplasia (1); dilated pancreatic acinus (1)

Genes whose perturbation gives this phenotype (9):
- Atf4 (activating transcription factor 4): Atf4<tm1Tow>/Atf4<tm1Tow> PMID:17727724
- Cys1 (cystin 1): Cys1<cpk>/Cys1<cpk> PMID:4032601
- Ift88 (intraflagellar transport 88): Ift88<Tg737Rpw>/Ift88<Tg737Rpw> PMID:15580285
- Invs (inversin): Invs<inv>/Invs<inv> PMID:9771707
- Pgm3 (phosphoglucomutase 3): Pgm3<mld1>/Pgm3<mld1> PMID:17548465
- Pkd1 (polycystin 1, transient receptor potential channel interacting): Pkd1<tm1Jzh>/Pkd1<+> PMID:11689485
- Pzp2 (PZP alpha-2-macroglobulin like 2): Pzp<tm1Vln>/Pzp<tm1Vln> PMID:10487856
- Rhbdf1 (rhomboid 5 homolog 1): Rhbdf1<tm1.1Mfm>/Rhbdf1<tm1.1Mfm> PMID:23969955
- Sec23b (SEC23 homolog B, COPII coat complex component): Sec23b<Gt(AD0407)Wtsi>/Sec23b<Gt(AD0407)Wtsi> PMID:22745161

Further genes annotated to more specific terms (35):
Serpini2, Cpa1, Gdf11, Eif2ak3, Ppt2, Prss3b, Gcgr, Cftr, Neurog3, Ccpg1, Neurod1, Sc5d, Bhlha15, Sytl1, Men1, Slc39a5, epi, Agtr2, Zfp800, Aqp12, Isl1, Lpo, Yipf6, Spink1, Hnf1b,
Tk1, Rph3al, Man2b1, Slc40a1, Pdx1, Serpinf1, Braf, Gnptab, Prox1, Vamp8
